GO term: histone H1 reader activity
Species: Caenorhabditis elegans
Database: Gene Ontology annotations
Description: A histone reader that specifically binds either to an unmodified histone H1 or a form modified by a post-translational modification on a specific residue. The most common PTMs on histones are methylation, acetylation and phosphorylation.
Identifier: GO:0140128
Parent terms: is a histone reader activity
Aspect: molecular function
Evidence codes: IPI physical interaction

Genes annotated directly (1):
- hpl-1 (Chromobox protein homolog hpl-1): enables, IPI with his-24 PMID:22083954
